Term: dentatorubral-pallidoluysian atrophy
Species: Homo sapiens
Database: DISEASES (Jensen lab), knowledge channel; confidence from 1 to 5
Description: An autosomal dominant cerebellar ataxia that has material basis in expansion of CAG triplet repeats (glutamine) encoding a polyglutamine tract in the atrophin-1 protein.
Identifier: DOID:0060162
Synonyms: ataxia, chorea, seizures, and dementia; DRPLA; Haw River syndrome; HRS; myoclonic epilepsy with choreoathetosis; Naito Oyanagi disease
Parent terms: is a autosomal dominant cerebellar ataxia; is a progressive myoclonus epilepsy

Genes annotated directly (1):
- ATN1 (atrophin 1): confidence 5, MedlinePlus
